normal protein localization to microtubule end during mitotic interphase
Schizosaccharomyces pombe, PomBase single-locus phenotype annotations

A cell phenotype observed in the vegetative growth phase of the life cycle in which the localization of a protein to one or both ends of a microtubule is normal (i.e. indistinguishable from wild type) during interphase of the mitotic cell cycle.

Identifier: FYPO:0005813
Synonyms: normal protein localisation to microtubule end during mitotic interphase; normal protein localization to microtubule end during interphase during vegetative growth; normal protein localization to microtubule end during interphase of mitotic cell cycle
Parent terms: is a normal intracellular protein transport during vegetative growth
Child terms with annotated genes: normal protein localization to interphase microtubule plus-end (6)

Genes whose perturbation gives this phenotype (1):
- mor2 (morphogenesis protein Mor2): mor2-786 (nucleotide_mutation, Not assayed or wild type, microscopy) PMID:12234926

Further genes annotated to more specific terms (6):
alp14 mal3 mto1 tea1 tea2 tip1
